microRNA set: STAT2
Species: Homo sapiens
Database: miEAA, NPInter mature

microRNAs (28):
- hsa-miR-1178-3p
- hsa-miR-1202
- hsa-miR-1207-3p
- hsa-miR-1251-5p
- hsa-miR-125a-3p
- hsa-miR-1289
- hsa-miR-1304-5p
- hsa-miR-133b
- hsa-miR-192-3p
- hsa-miR-205-5p
- hsa-miR-215-5p
- hsa-miR-219a-1-3p
- hsa-miR-24-2-5p
- hsa-miR-26b-3p
- hsa-miR-296-3p
- hsa-miR-3198
- hsa-miR-3202
- hsa-miR-338-3p
- hsa-miR-362-3p
- hsa-miR-4309
- hsa-miR-432-3p
- hsa-miR-493-3p
- hsa-miR-500b-5p
- hsa-miR-591
- hsa-miR-664a-3p
- hsa-miR-675-3p
- hsa-miR-758-3p
- hsa-miR-9-5p
